Organism: Mus musculus
Source: Mouse Genome Informatics, Mammalian Phenotype annotations of single-gene genotypes

Genes whose perturbation gives this phenotype (2):
- Fubp1 (far upstream element (FUSE) binding protein 1): Fubp1<tm1.1Dlev>/Fubp1<tm1.1Dlev> PMID:26774856
- Tcf21 (transcription factor 21): Tcf21<tm1Jrt>/Tcf21<tm1Jrt> PMID:10572052

Phenotype: impaired branching involved in alveolar sac morphogenesis
partial or complete failure of the process in which the terminal alveolar sacs are generated
Identifier: MP:0011038
Parent terms: is a abnormal branching involved in alveolar sac morphogenesis
